GO term: poly(A) binding
Species: Schizosaccharomyces pombe
Database: Gene Ontology annotations
Description: Binding to a sequence of adenylyl residues in an RNA molecule, such as the poly(A) tail, a sequence of adenylyl residues at the 3' end of eukaryotic mRNA.
Identifier: GO:0008143
Synonyms: poly(A) binding, within an RNA molecule; poly(rA) binding; poly-A binding; polyadenylate binding
Parent terms: is a poly-purine tract binding
Aspect: molecular function
Evidence codes: IBA biological aspect of ancestor; IDA direct assay; IEA electronic annotation; ISO sequence orthology

Genes annotated directly (10):
- crp79 (poly(A)-binding protein Crp79): enables, IDA PMID:12181330; IBA
- nab2 (poly(A)-binding protein Nab2): enables, IDA PMID:24081329; IEA
- nab3 (poly(A)-binding protein Nab3): enables, ISO
- pab2 (poly(A)-binding protein Pab2): enables, IDA PMID:17213188; IDA PMID:28096519; IBA
- pabp (major poly(A) binding protein Pabp/Pab1): enables, IDA PMID:29932902; IBA
- pan3 (poly(A)-specific ribonuclease complex subunit Pan3): enables, ISO; IBA
- ppk26 (PAN complex subunit Ppk26): enables, ISO; IBA
- rnp24 (RNA-binding protein Rnp24): enables, IBA
- spo5 (meiotic RNA-binding protein 1): enables, IBA
- srp2 (guard protein for 5'-capping of pre-mRNAs Srp2/Npl3): enables, ISO
